hyper-IgM syndrome type 3
Homo sapiens, GenCC gene-disease validity submissions

Identifier: MONDO:0011735

Genes (1):
- CD40 (CD40 molecule): moderate (autosomal recessive, Ambry Genetics); definitive (autosomal recessive, ClinGen) PMID:7534202 PMID:11675497; strong (autosomal recessive, Labcorp Genetics (formerly Invitae)) PMID:11675497 PMID:12584544; supportive (autosomal recessive, Orphanet) PMID:11675497
